OTX2 (orthodenticle homeobox 2) (part 4 of 8)
Homo sapiens, GTRD 20.06

Method: at least one ChIP-seq meta-cluster of the factor in the promoter, -1000 to +100 bp from the transcription start site

Bound genes, continued:
CFAP61, RNU6-552P, BCL10, NOP56, RNF145, PPP4R3A, CRHR2, HSPA2, RANBP3, RPS13, UBE2V2P4, PRIM2, AC008897.3, CHAC1, GLI2, SLC46A1, TESK1, MIR7845, ARF6, FRG1HP, MIR153-1, RNF43, AC011491.3, RBM4, ENSG00000257830,
VTI1A, TRAJ25, CTDP1-DT, LINC02454, ARHGAP25, ENSG00000222895, BET1L, NFXL1, E2F7, AL109811.4, APC2, MIR4676, TMEM201, RN7SKP235, MAN2B2, MRE11, RNPEP, ATP6V1F, CHMP2B, ENSG00000261831, ZBTB17, ST3GAL3, TOMM34, ENSG00000228175, PHETA1,
NRAS, TBX6, ENSG00000281010, RN7SL689P, NDST4, LINC01730, COG7, MRPL2, CSTF1, ATP5PB, RPL7AP73, COLEC11, SYPL1, ENSG00000229386, FAM227A, CHKA, SRGAP2C, PPP2R2A, ENSG00000240869, APBA1, KIF22, ARPP19, ENSG00000223734, ENSG00000254943, SPAG9,
HLA-DPA1, F8, SLC25A5-AS1, ENSG00000236199, KIF11, LOXL1, AC134772.1, RCN1, KDM2A, AMOT, COA1, ADCY3, LMNB1, SLC5A6, ENSG00000275688, ENSG00000257221, KANK2, ENSG00000139323, SOX21, SDF2, NRN1L, ANKRD42, APBA2, TRIM16, COMMD7,
PPARD, ENSG00000231079, PPT2, AC044798.2, AC007389.5, FEM1C, AC093503.1, ENSG00000259251, AKAP8, MPHOSPH8, CISD1, ANKRD24, MED28, PGAP4, ABCC12, SNORD42B, AP003419.3, BCL2L1-AS1, ENSG00000283619, LOC100996660, ZNF566, QTRT2, TEKT1, ENSG00000224647, ENSG00000280530,
BTAF1, IDNK, AC073314.1, COMMD1, DNAJB1, ENSG00000278901, AL132801.1, SLC16A2, PCED1A, ENSG00000271494, ARHGAP9, CEACAM21, CALCR, GABRA1, AMOTL2, XPA, IRAG2, RAPGEFL1, WT1-AS, C1orf220, SENP5, ATRNL1, SNHG11, ENSG00000256835, COIL,
OLA1, IFT46, LINC01970, ENSG00000233081, RNA5SP322, RFC3, PXK, LOC105369329, ALG13, SLC12A9, DDB2, CCNE1, ENSG00000215483, ENSG00000228252, PLA2G4C-AS1, LINC01767, ZNF23, MELTF, COQ8A, ENSG00000250341, ENSG00000270282, SH3BP5-AS1, WWC1, OLIG2, MAHAC,
LINC02259, SERPINI1, HECW2, STIM2-AS1, CCDC134, JAK2, MIR759, RPS6KA3, CGB7, TUBD1, RNA5SP217, ARHGAP27, RPL21P123, PTPN2, LOC101927822, ENSG00000271959, C10orf95, INTS11, RSRC2, SHISA2, NDRG4, HOXA13, TAF5L, AL157817.1, SORCS1,
TMEM263, RASSF3, ENSG00000256007, BUB1, MICAL2, HSCB, ENSG00000244668, ZCCHC10, AC008080.3, AC135279.4, XAB2, FHL1, SNORD18A, SEPTIN7P8, ENSG00000244490, SAP30, TBX18, BDNF, DCTN2, ERLIN2, ENSG00000231265, ARHGEF10L, CLCN2, AC093249.2, SCAF11,
AC025370.1, DRC10, RNF146, BTG3, NKX6-1, ABCG4, FAM162A, CBX3, NBEAL1, AMACR, FAF1, SNORD19, ANKRD46, ENSG00000272657, ARHGAP10, AC108482.1, PC, TMEM238, ATMIN, UTRN, IRF4, LINC02863, ENSG00000178457, OSTC, NATD1,
NBPF15, AFAP1, WDR82, ENSG00000254010, VN1R76P, NEK7, TBPL1, OSBPL10, AL513320.1, ENSG00000279390, CXCL12, PRKAR2A, DLX2-DT, UBXN10-AS1, LOC124903387, NOL3, AC010271.2, KDM5C, ITSN2, ATOSA, AC068389.2, CLCN4, MAP2, DLGAP1-AS3, ENSG00000261067,
AL162431.1, AC005920.4, THOC5, CENPM, NECAP1, SPG21, TSEN15, RNU6-442P, SP110, SYCE3, ENSG00000232630, ENSG00000259164, MIR3612, ENSG00000267059, TTC39C-AS1, B9D1, CCDC43, PSMC4, MPDU1-AS1, AL033381.1, PSMC6, GNA12, TCIRG1, CRYBA1, AC027031.2,
ENSG00000233318, AL358115.1, EMC2, TDRD7, ZNF256, ZNF892, AC001226.1, EP300, UBXN6, GSC, TBC1D1, RAD9B, EME2, ZKSCAN2, PATZ1, DLG5, CDKN1A, ARHGEF9, MRPS11, MYBL1, ENSG00000271418, HHEX, ENSG00000267477, OFD1, SOAT2,
LARGE1-AS1, ALKBH7, GANC, NEDD4, FBXO16, BLMH, TGILR, ENSG00000251537, MSC, FAM227B, TTLL13, ATOSB, MIRLET7A1HG, ZNF526, HMGXB4, LRRC8B, MIR2278, GRASLND, ENSG00000257426, SNX6, ACTN4, ENSG00000256725, WHAMM, AL133551.1, TRIR,
ENSG00000203441, KCNS3, ENSG00000258776, HK2-DT, LYPD5, AC104506.1, WWC2, RASAL2-AS1, AC003982.1, ENPP7P8, DSE, MORN2, HNF1A-AS1, RPL31P64, ESRP1, ENSG00000245330, AC024575.1, DIS3L2, GACAT3, LOC107986453, PHOX2B-AS1, ZNF536, FAM13B, PSMC5, CNTN4,
RNA5SP195, SNORD58B, ENSG00000256943, LINC00240, ATP2B2, AC091212.1, AC245140.2, ENSG00000265428, ZNF706, IMMP2L, PDE7A, SELENOM, LOC101927609, AC007250.1, MMACHC, GMIP, ENSG00000263020, ACTL6B, ENSG00000253394, PGM3, MED8, MYB, ACOT11, ANXA4, SFSWAP,
SYF2P2, POC5, VSIR, ENSG00000238072, APPBP2, ENSG00000212978, CASC2, BCAP31, ZBED6, TRG-AS1, RPS27P30, QPCTL, STAT6, ENSG00000251360, ENSG00000226912, METTL14, FAM222B, ENSG00000278945, AC009487.3, FUS, WDR20, ENSG00000255155, NR2C2AP, MADD-AS1, ANKRD54,
AC008763.1, GTF3C4, ENSG00000279522, SRPRB, TTF2, ZNF483, ENSG00000248740, LRCH3, GPR160, ASF1B, RPL31P46, ARHGAP12, KCNAB1, AL033504.1, LOC124904152, KIN, CBFA2T3, SLC9A6, TNNT1, POLR3K, HEATR6, ADNP-AS1, ENSG00000197536, HIRA, RGS9,
ENSG00000238242, FBXL4, ENSG00000229989, ENSG00000261029, RGS8, COX5B, BTF3, HIPK1-AS1, LINC01386, NAV1, MRTFB, ENSG00000275674, ENSG00000253567, TRMT10A, ZIC4, OR5F2P, SLC22A17, MARK4, PIK3IP1, DDB1, NELFCD, NME6, CA2, TOB2, CENPA,
COX7B, ST8SIA1, ENSG00000278952, HSD17B10, FAM43B, DIAPH3, STEEP1, PREX1, SIRT6, AC009228.1, B4GALT3, TMEM147-AS1, CAPN2, ANGPTL2, SOX4, ENSG00000255533, ZNF768, CDKN2B, ENSG00000234565, TMED1, DUSP11, LYAR, CDKN2B-AS1, ENSG00000270427, ENSG00000274259,
PLEKHG3, DDX18P1, ENSG00000256966, ZNF280B, AL157400.3, NMT1, SPCS3, RPS8P1, ENSG00000228262, KHDRBS3, ENSG00000248564, ASB6, OSGIN2, SEPTIN1, ANKRD29, FAM180B, CCDC9, GATAD1, CROCCP2, DNAL1, UFD1, SNORD4A, CNTD1, MON1A, LDAF1,
RNU1-45P, FBXW7, WARS2, ENSG00000235924, ACP2, MAP2K6, ALS2, AC090679.2, ZNF575, CPB2-AS1, ENSG00000273299, DDX39A, FPGT-TNNI3K, CMTM6, SNORA80D, AC105343.1, ENSG00000277444, L29074.1, RABL2B, FAM91A1, PNPLA8, HACL1, CEP170B, STARD4, SEC61G-DT,
TOX-DT, METTL9, CYFIP2, ORC1, SSRP1, IVNS1ABP, ENSG00000258645, PPP4R3B, ARHGEF37, ITGB3BP, SNRNP35, IL40, WDR55, ENSG00000230067, ENSG00000159239, AC015961.1, RNU6-369P, ADIG, MTMR2, MAPK6, AC004223.4, MAPRE1, CD52, LINC03011, TMEM130,
RPS23P3, CHLSN, MTSS1, SEMA3B, PGCKA1, RNU1-8P, Z96074.1, GALK2, DDX21, RPS27L, AL161937.1, C15orf40, LPAR1, ARMCX1, PXN, LINC02026, AGPAT5, CKS1B, SNHG31, ENSG00000251508, H1-5, PAFAH1B3, CCDC174, LRRC10B, GAS7,
RAB4A-AS1, POLD2, BRAF, COL14A1, AL358075.1, ENSG00000279114, ALX1, AL136987.1, ENSG00000240050, PSMD10, AC005696.1, OXA1L-DT, POFUT2, RNU7-88P, ZNF830, CCDC178, AURKAIP1, HMOX2, RPL7AP58, ENSG00000272192, AHR, UTP15, GTPBP2, LOC93429, WDR36,
ENSG00000232743, PPA1, AHSA2P, CALD1, HTRA2, ARHGAP29, RBM26, MTND2P8, HDAC2, LIMA1, SCP2, PDK2, AC108673.3, IFT81, TRGV3, ENSG00000251396, PTPRE, GHRLOS, PPP3CB, ENSG00000189372, LOC105374171, JAM2, ENSG00000244300, ANP32E, DGKH,
ATXN10, AC012306.2, PICSAR, PIDD1, ENSG00000272086, FP325330.3, ZNF691-DT, HSD17B8, ENSG00000216621, PPT2-EGFL8, ENSG00000278388, ENSG00000279425, AP002802.1, ENSG00000218173, OSBPL6, ERC2, LOC124900406, GLI1, MYADM, MRFAP1L2, AC018638.7, PRXL2B, AC020978.4, STX18, TMEM198B,
RC3H1, FYCO1, ENSG00000259349, RALGDS, ENSG00000279415, SUCLA2-AS1, MOV10, PHPT1, IFT70B, ENSG00000239519, DNAJA2-DT, SLC9B1, AC090844.2, GUCY2F, ENSG00000216775, SYT4, HAND2-AS1, ADGRL2, KRTAP1-1, RFX4, TFIP11-DT, LRRC9, ENSG00000228211, TRAV4, AL022313.2,
GMPR2, ATF6-DT, RNA5S17, PSD3-AS1, ZNF3, FAXC, MTCO1P11, AL355076.2, EDC3, AC073389.1, ZEB1, POGLUT3, AL136298.1, TP53BP2, TMEM132E, RNU4ATAC16P, DIP2B, UBALD1, RPS2P15, DLC1, PPM1J, RAB8A, MIR4779, ENSG00000258896, MRPL36,
NOC4L, ENSG00000283162, AC023830.2, RARS1, ENSG00000242816, PSMF1, DHRS4, AP1S2, ENSG00000235211, HSF2BP, AC004233.2, TXNDC8, MUSTN1, NDUFS2, USP21, ARMC10, ENSG00000267179, ZNF696, AC005746.3, MYO3A, ENSG00000064489, ILF3, ITPR2, PLBD2, RNU4-26P,
COQ10B, NKAP, RN7SL592P, ENSG00000283485, ENSG00000235943, ZCCHC9, ENSG00000283512, TRIB3, MTND4LP21, NUF2, MAP2K3, CAPRIN1, RGS9BP, PLCB2, PDHB, CNIH2, RCC1, CELSR1, DNPEP-AS1, ZNF555, ENSG00000267583, CDH22, SNAPC1, NHLRC1, AC006296.1,
LINC01450, CDK5R2, SLC5A2, BCAR4, AC079907.1, FBXO10, ARHGAP15, MTCO3P41, ENSG00000243491, NUP42, ACTR6, GDAP2, SLC30A3, AL354813.1, ZUP1, IRF2, KARS1, RSPO3, KLC2, ARSI, TTLL5, MTMR6, MED25, LINC01111, ENSG00000227508,
MESD, MCM4, JARID2, MIR4757, HYAL4, C3orf62, LINC01399, ENSG00000259080, CELF1, OTUD3, CDHR3, ACVR2A, CARMIL2P1, LOC124904542, SRSF10, LOC124900886, ENSG00000260519, LOC105372146, RNU6-135P, RNU6-983P, TRIM25, RNU6ATAC, HSPB1, RBM22, VASH2,
DOCK5, KCNF1, LINC01152, NOL6, UBIAD1, METTL14-DT, SLC44A5, DIXDC1, ENSG00000240063, NUBPL, ARAF, NUB1, TMEM185A, CDH9, AC010333.1, ZNF558, RNA5SP283, RPRD1B, ADAM10, ENSG00000279708, RNU2-72P, MIR1538, TTC7B, CDH26, GAPLINC,
ENSG00000240163, RSF1, TPGS2, SUPT16H, TMEM171, RAB27A, TXNL4B, LCN8, CADPS, AC009961.1, TTC3, AC105020.6, MIR7-3HG, NRDE2, TRBV8-1, HCCAT5, AC091588.2, PTP4A2, ZFPM2, AC132872.1, LINC02421, DPY30, GTF2E2, SPARCL1, B4GALT1,
C2CD3, DDHD1, FAM171A1, CYBC1, FCF1P4, FLJ46284, AC144450.1, CUL1, RPS25, TFG, LINC00364, SCAND3, HYCC1, ZNF35, CKM, ENSG00000246877, LRRC20, AC138811.1, SEC1P, ENSG00000227753, SLC39A6, FAM88B, ARSG, EDRF1-DT, TRGV7,
TTF1, ZWILCH, AC006511.4, RPL7P25, SLC4A10, POMK, CTBP1, RXRG, SLC10A3, FBXO40, PSMC3, EXT2, HSPA14, ENSG00000218672, REELD1, AC110792.2, B4GALT1-AS1, LINC01987, AUP1, NAALAD2, KLF15, MIR4427, NDFIP2-AS1, GPC6, DHRS4-AS1,
CDYL, POLR2F-AS1, MICALL1, PI4KA, PEAK1, GALNT16, LRRC58, DNAJC3-DT, NADK2, PABPN1, KATNBL1, WHR1, MRPL9, ENSG00000283143, NTNG2, ENSG00000255513, LOC124900517, FZD4, RDH10, ZNF234, FAM181A-AS1, ZMIZ1, ZNF530, AC116913.1, HNRNPA0,
CDC14B, RHBDD2, RBMY2JP, LINC01861, LOC105372253, TOMM20, ZKSCAN5, INO80D, PON1, NARS1, ENSG00000251296, ATG13, PIGO-AS1, PGA3, SNAP25, ANXA2R, SLC5A3, AMY2B, PIK3R5, TSNAX-DISC1, RNF19A, KRTDAP, LRP6, AC007563.2, MCPH1-DT,
ENSG00000244361, Z98752.4, SPDL1, S100A4, SLC1A2, SMAD2, MEF2D, POLE4, ENSG00000280057, RNF220, AC009110.1, ENTPD5, ENSG00000275956, GNPDA1, P4HA2, ITIH5, HDAC7, ICA1, RNU4ATAC12P, CTSV, LMBRD1, SMIM2-AS1, ZNF500, MAP3K9-DT, MYO1H,
NRARP, ENSG00000267022, B3GALT5, SFTA2, ENSG00000274693, KANK4, NFATC1, LOC101927413, UTP18, PLXNB2, SET, RNU4-9P, ENSG00000213376, AC234917.1, DCAF15, ZNF74, ENSG00000235253, SHMT2, SLC25A24, AC096947.1, RPLP0P12, CBX5, ENSG00000249786, MIR887, ENSG00000279879,
AC145285.3, MEF2C-AS1, TMEM147, SPIC, ALPK1, ENSG00000258591, GRIK5, LSR, CISTR, ZC2HC1C, SLC39A13, MIER2, FTSJ3, RHOQ, AC018521.7, CCDC200, TMEM181, RPS20, CASTOR1, ENSG00000141979, AC137579.1, ZDHHC22, MRTFA, SBNO1, MAU2,
UBL7-DT, ENSG00000267858, MYO5A, ZFP82, ZNF142, PLCD1, AP001271.1, AC009152.1, PSMD3, ACTB, VPS13C, SARS2, AP000722.1, ENSG00000227959, ZSCAN31, SNORA70D, AL139246.5, TSG101, REEP3, AL135787.1, SYNPR, FGFR2, EFEMP2, AC079949.2, GRAMD1C,
ANAPC5, KCNH7, DBX2, GTPBP6, ENSG00000228036, DENND3-AS1, AC105105.2, SELPLG, SP5, ENSG00000279792, DIS3L, RBP7, TVP23B, GORASP1, BCL11B, ENSG00000273004, PLEKHF2, TADA1, ZNF439, SAMD14, LOC101927575, ENSG00000226944, ZFAS1, NUCB1-AS1, AC092687.2,
EGILA, MRI1, MIR491, TBL1XR1, TIMM50, ENSG00000227248, LPAR2, ADRA1D, PHGDH, IFT70A, KRT18P51, USP38-DT, ANAPC11, RN7SL153P, KRT8P12, FBXO24, ZNF579, HJV, DEF6, LASP1, AZIN1, MRPL3, RTL8B, ENSG00000235813, ARFRP1,
MKX, ENSG00000267530, RPS3A, FRYL, STAT1, DNAAF3, AL158207.2, GSTT4, ENSG00000244479, RS1, ZNF287, SLC2A1-DT, FASTKD1, ENSG00000280351, DKK4, YKT6, ZBED4, AP003419.2, CCDC30, KCNH1, ENSG00000223815, ST3GAL2, C12orf43, BCS1L, RNASEK-C17orf49,
TDRKH, USPL1, LINC02140, RGPD8, ENSG00000222448, ENSG00000265907, LOC101928557, RNY1P15, MIR6090, CFAP97D2, IKBKG, LIMCH1, TMEM45A, RPL6P22, RBM47, AIP, BNIP1, LIN28B-AS1, ENSG00000258777, APOM, ZNF419, LOC122455340, PDF, DCAF10, TLCD5,
ID2-AS1, LEO1, ENSG00000226133, LNC-LBCS, ENSG00000273062, AC005920.3, LINC02453, AC078909.1, MAL2, ENSG00000279821, TRIM59-IFT80, AC002310.2, ENSG00000241383, ENSG00000262001, PCOLCE2, ENSG00000261215, ENSG00000258101, MYCNUT, LINC00609, LOC124904756, RPL17, ENSG00000264845, DDRGK1, NR2F1, SH3BGRL2,
ZEB2, ENSG00000214145, ENSG00000272410, RN7SKP4, MACO1, HSPA8P3, PNRC1-DT, RNF103-CHMP3, SLC25A25, AC073957.1, NQO2, LANCL2, COL4A2, PNRC1, ZC3H15, MAP3K20, COQ5, FRMD5, PGAM5, LNPEP, FOXI2, ZNF660, RIOK3, MEPCE, GNL3,
ENSG00000256407, TPH2, XIAP, YPEL3-DT, AC025766.1, SLC37A3, ELAPOR2, ELL3, MINDY3, KIAA0408, H2BC18, CEBPB, ZNF391, AK2, ENSG00000265833, PRCP, TIMM29, NAB2, ALDH9A1, RPL17P18, MIEF2, LPIN2, SLC12A2, ENSG00000269035, OSCP1,
DIPK2B, ZNF594, CPQ, ENSG00000264538, ARPIN, DCTN6-DT, PCDHB2, ENSG00000239941, EPHA3, POP1, TFRC, ENSG00000268083, AC243773.2, MYL12-AS1, SIRT4, AL590133.1, MT-TS2, B3GALT6, SRCIN1, ENSG00000251516, HNRNPH3, CD63, PCDH17, HDGF, DAPP1,
MIR548C, ATG3, AC007405.3, GNAI2, P3H2-AS1, NDUFA3, NOSIP, KCTD4, LINC00472, RPPH1, SPATC1L, ZNF652-AS1, DNAJC6, ANKRD1, MIR762HG, KIF2C, ANAPC10, PDE3A, LOC124904917, EIF2AK1, EIF2AK2, RNF181, HBAP1, CLDN7, HCFC1-AS1,
MVK, MIR100HG, ENSG00000273724, LMO4, ENSG00000255291, ENSG00000248705, SNORA73B, ENSG00000255502, MROH9, RGS2, ARID4A, PCDHAC1, SEMA3A, ENSG00000280453, ENSG00000248019, ABHD4, TRMT10C, ZNF25-DT, ENSG00000225712, ENSG00000279878, AC008662.1, OAZ3, AC135371.1, MARF1, METTL4,
PIERCE1, SLC12A9-AS1, POMZP3, LRRC51, F5, OR13C5, AL390254.1, MIR6503, ARMC8, FAM89A, ABHD6, AC108449.2, PRKCI, LINC00173, CSAG1, PIGT, PARP6, AC011472.3, GABRB3, SDC3, ENSG00000251648, ANKRD37, RPL29, H2AC8, CHI3L2,
LRRC8A, MMAB, ENSG00000274409, AL121985.1, LOC101928937, RAB4A, SLC25A17, A1BG-AS1, TTBK2, LINC02643, ENSG00000230603, NALF1, ZNF717, PDZD9, ATP6V0B, ZNF337, AP002008.1, ENSG00000237753, LRIT2, CLEC16A, PILRB, CD244, AC016027.3, CARF, SEMA6A-AS1,
ENSG00000223546, GON4L, SPAAR, GPLD1, MTF1, NSG1, CCDC194, TOLLIP-DT, RN7SL127P, HMX3, ENSG00000244060, SIRAL1, SURF4, AP005205.1, AC025437.1, KLHDC1, CRYGS, TLE1-DT, LINC00921, SHROOM3, LNCSRLR, PRPF4, ENSG00000250966, FAM168B, CNOT2,
SCN3B, FKBP7, MIGA2, MT-TS1, Vault-3, POT1, ENSG00000250995, ASB7, PMCH, CDKN1C, ENSG00000177822, METTL21EP, CLDND1-AS1, SRBD1, ASS1P13, ENSG00000235108, ENSG00000256500, AMPD3, TRPT1, GAS2, ENSG00000232789, GTF3C3, LINC02263, ENSG00000265028, UNC93B1,
ANKRD44, IKBKB-DT, DNAH1, ARL16, PSMD9, ENSG00000253617, ARL13B, ZNF497, ENSG00000225885, CTNNBIP1, ENSG00000223475, ASTE1, JCAD, RN7SL846P, LCN15, BRI3BP, MRPL43, SYNPO, FUT3, RIPOR1, PCDHA8, ENSG00000215067, GUCA1A, RPL7L1P12, MXD4,
PIM2, PPL, CYTH3, AC022098.4, P3H4, AC005261.2, AC123595.1, ENSG00000270604, HGFAC, ENSG00000270976, FAM181A, TSLIG3C, SNX11, AL137009.1, ABTB3, CHD8, NDUFA5, LINC01410, EHBP1-AS1, RBM12B-DT, AKAP3, RREB1, VTN, NGLY1, HMBOX1,
PSMD12, RPL21P19, MIR148A, AC005224.1, MTURN, JOSD1, PML, VPS52, ENSG00000280347, SKP2, ASIP, CTNNA2, DEDD, USP8, ARPC4, ENSG00000267497, ANO8, PLAA, PGBD3P1, EMB, RXFP3, FAR2, MTRF1L, SLC39A9, ANKMY2,
NIPSNAP3B, HINT1, STOML2, HNRNPD, NTPCR, MAP2K7, TTLL9, RNU6-74P, MED23, PARP10, ENSG00000257296, APEH, ENSG00000280122, CABP2, TSLIG1, BHLHE40, TMEM225, AC131235.3, PGD, SRP72, VDAC3, SERTM2, DHRS7C, CFAP96, FECH,
CHRNA4, EOLA1-DT, ENSG00000259579, SYS1-DBNDD2, SPHK1, AL450344.3, UBXN4, BZW2, CNP, ENSG00000239523, SGO1, REEP1, RP9, DHX29, PRMT5-DT, AL731575.1, ENSG00000251587, ZNF513, RPAP3, ITGB5, SLC25A28, ISYNA1, EARS2, TRAV40, ASF1A,
DZIP3, AC125421.1, ABI2, ENSG00000206145, MIR4795, PCGF2, LINC00410, FAM78A, IFIH1, ENSG00000225511, RIOK2, ENSG00000253390, LINC03050, TNRC6C-AS1, COQ3, FHL2, ENSG00000220412, RAB33B-AS1, RILPL1, LINC02282, BTN3A1, SFT2D3, ENSG00000242488, SLC46A3, ENSG00000270612,
PAXBP1, POLE4P1, ZNF182, RPL6, DISP2, NPM3, TEX12, SLC48A1, NAXE, CDK11A, RPL23P8, GET1, RNU2-2, RAB6A, BPIFA3, MTMR1, C19orf48P, RAET1K, FARP1, FKBP5, TOP2B, CEBPA, CLTCL1, SSPN, TUBB3,
MXRA8, PRPF39, SGTB, MED27, LOC100652758, SNORA22, AC079362.1, THOP1, LOC124904039, SLC16A4, LDHC, SUMO2, CCDC146-AS1, OR5BS1, ENSG00000259088, ENSG00000253801, SMG1P5, MBD1, COL4A1, AC090150.2, AL606970.1, ENSG00000260404, TSKU-AS1, MIR148B, TRAV39,
RNU6-414P, TRAF3IP2-AS1, CALML4, GRXCR2, HTR2A, SLC9A1, CCDC117, CAAP1, NSUN2, ENSG00000244310, PRR27, LINC02541, SERGEF, EPB41L4A, PSMD13, CDIN1, DHX9, TIMM22, RNA5SP61, CAMKK2, ZNF280A, ENSG00000251526, LIN52, CFI, GPR4,
RTRAF, AOX1, MIR6817, KRTAP13-3, ENSG00000272679, ELP5, ENSG00000256280, RNU4-45P, SCRN1, PPIEL, ENSG00000270136, EEF1A1P4, UBE2L5, KLHL25, RPL7P47, FIGN, DPY19L2P3, CHCHD7, ACSS1, SEC14L5, ENSG00000216813, LOC105371279, MIR3190, MCF2L, AC092295.1,
ENSG00000236480, DRD1, LINC03062, OLAH, TXLNGY, ENSG00000257920, SCN8A, FEZF1, MIR4671, CERT1, ENSG00000233971, ENSG00000231304, ENSG00000223495, WDR64, AC099554.1, FAM3C, ENSG00000237786, ENSG00000242536, SYN2, SLC4A8, FAM217B, AC009720.1, ENSG00000270781, SOX12, ZSCAN26,
OSBP, ENSG00000259404, ATP13A3, SYCP2, ENSG00000271253, TPT1P5, SNX13, ANGPTL6, PEG13, ENSG00000228721, COLGALT1, SLC4A7, MT-TC, QDPR, RAPGEF5, HELB, ENSG00000214222, POM121C, ADA2, AC026462.4, GRK1, KEAP1, LOC124904769, ENSG00000259136, PIK3CB,
TRAC, CLPTM1, AC016773.1, BIRC6, SPATA31E1, MRPS16, AC009292.2, TROAP, RBMS2, RNF139, AREL1, CARMIL2, TRIP4, KDSR-DT, RPLP1, TBC1D9B, BASP1, C2, OSBPL7, LINC00886, HMGN1P19, CLDN16, TSPAN12, CDC25A, DNAI1,
ENSG00000228288, B3GALNT2, ENSG00000273015, ALOX15P2, NAPRT, HIBADH, STK17B, ENSG00000249776, RALB, AF106564.1, C3orf49, KLKB1, C12orf76, SLC34A2, ENSG00000257252, RUNDC1, UBE2K, SSX2IP, SELENOK, ENSG00000254762, MEIS2, ENSG00000279029, RASL11A, CBFA2T2, ING2,
HNF4G, ENSG00000259370, SNRPG, ANKRD52, RER1, RNU4-47P, BTBD3-AS1, DCSTAMP, ZNF433, LZTFL1, WDR24, ANKRD12, TTL, LOC124901355, CALHM4, ENSG00000255007, ARL1, PRUNE1, CFAP298-TCP10L, BSCL2, PRUNE2, SACK1F, AP000146.1, NSMCE1-DT, ENSG00000278419,
RAB5A, RTBDN-AS1, AC138207.4, CDK14, NAA80, TP53INP2, EXOC8, EIF3B, ACTG1P25, C22orf23, LOC102723896, TOLLIP, ZNF605, ERBB4, AC114956.3, ENSG00000280426, TINF2, MAGED1, SERP1, SRRM2-AS1, ACER3, ARIH2, TRBV6-7, AC009320.1, OLFM3,
EXOC5, AC093484.4, SRP14-DT, MRPL18, FANK1, MIR648, HDAC4, TXLNB, VPS13A-AS1, STAU1, ZNF677, MIRLET7I, PAQR3, DCXR, PNPLA6, AC073655.2, ENSG00000279488, RAI1-AS1, CRYBG1, MTFR1L, SLC9A3-OT1, BCL9L, ENSG00000255159, STRADB, ZCWPW2,
SLF1, TRPM7, HAUS8, SYT14, CHST9, PRKAA1, ENSG00000228814, FKBP4, CAMSAP2, ENSG00000256164, KIF1C, HES6, SLC1A1, C1QTNF3, LOC124900207, ENSG00000267750, AL050403.2, KIF5C, ENSG00000271855, AC015813.4, MTF2, NT5DC1, TZMP1, LINC00261, AL133410.1,
SYNCRIP, PMS1, SLC10A4, MTND1P24, LRIT3, ADCY6, ATP2A1, LINC01592, THBS3-AS1, RNU6-409P, ENSG00000255035, MIR3158-2, AC073283.2, ENSG00000279771, ZNF37BP, RAX2, SOX9-AS1, DBIL5P, ARID1B, PTK2, SIGMAR1, AC083906.3, ENSG00000267282, MYOF, LOC101928053,
ECT2, KLHL8, UTS2, ENSG00000214067, CTSF, ALDH4A1, ENSG00000280188, EPC1, MROH8, AP2B1, NT5C2, CYP51A1, FBXO38, GLRX, ENSG00000230807, ATP7A, AL357127.1, NAIF1, STON2, NACA4P, AKTIP, MS4A10, TMEM14EP, RHEB, PMVK,
ENSG00000228043, ERF, ENSG00000231071, ARLN, ENSG00000246889, LOC124900332, SNORD45B, NCKAP1, ENSG00000254483, ENSG00000211676, ENSG00000269038, ZPLD1, AC113189.1, SEPTIN4, EMD, GABARAP, SAMD4A, IQGAP1, ENSG00000249092, RPL7L1, FNDC3A, SMARCAL1, CIITA, AL512625.2, SARM1,
AL359711.2, PCDH15, BLTP1, AC231533.1, H4C1, ELL2, MOCS2-DT, CYFIP1, COG2, SLC37A4, NSG2, SUMO2P19, ENSG00000279362, ENSG00000273184, ZNRF2, GCNT4, SLC35F5, ENSG00000248374, IFITM1, MSI2, DYRK4, HYAL3, SLC7A1, ASAH2B, AC090559.2,
LOC105370061, MTDH, POU6F2, DRGX, SCAMP1-AS1, LINC02418, HMGN1P6, SEC14L2, RNA5SP65, AC006581.2, DEFB114, MCF2, LONP1, CEP135, CYP39A1, PDE11A, RPL32P32, SMG6, TTC13, LINC01567, EHBP1L1, ATP6V0A1, FBXL2, IGLV9-49, AC087623.3,
S100A2, FBP1, MTTP, ENSG00000274919, MOGS, ZBED8, ZC3H6, TERC, CYP1B1-AS1, TM4SF19-AS1, AL136115.1, DNAJB5, FIP1L1, AC006449.6, FANCL, ATP13A2, PLPBP, PRODHLP, ORMDL2, GOLM1, HPDL, LINC02985, TNR, IL5RA, TWSG1-DT,
IGFN1, PLA2G6, CENPL, GALNT11, DDX3X, ENSG00000259060, ZNF679, PDLIM7, RNU5A-1, CEP76, ZNF622, ENSG00000280893, LACRT, MIRLET7F1, ENSG00000279872, C2orf76, TMEM134, RNU6-1250P, LOC101929227, ENSG00000250540, SPART, CATSPER2P1, NDUFAB1, DKKL1, TMEM233,
TIMM9, MIR4519, IRF2BP1, ATP6V1G2, LOC124902453, PIWIL4, ENSG00000237617, COL27A1, COCH-AS1, GATC, DCDC1, FAM167A, CPTP, RN7SKP57, ENSG00000271196, KCTD15, RAB11FIP1, DIO1, CD55, AC020656.1, TELO2, LOC730098, SH3GLB2, POLA2, CDC37,
CDK9, BYSL, APBA3, ENSG00000235379, TFIP11, ENSG00000261617, RGS3, TNFAIP8, IPPK, TTC17, ADCY5, ENSG00000283310, PHYHD1, BOD1L1, NUDT15, ZNF709, RANBP3-DT, SEMA6D, RNF135, ENSG00000256028, AC010320.3, LARP4B, PPIAP28, ENSG00000264668, CLK1,
NXT2, ENSG00000236405, GATA3-AS1, LZTS1, ATP6V1G2-DDX39B, PHLDA3, MIR4787, RNU6ATAC32P, NUGGC, NUTF2, ENSG00000278077, ENDOV, PMF1, LINC03235, LIPA, PPIC, AC048387.1, ZBTB37, TMED8, DDX11, ENSA, GHDC, MPP4, P2RX1, TNMD,
FDX1, VPS26A, ZNF205, TCF4-AS1, ENSG00000228737, ENSG00000279691, PLEKHA7, LHFPL1, GRIP2, HPGDS, ENSG00000254888, MIR1302-3, TEX30, ACY1, AL049794.2, ENSG00000260209, CEP104, ENSG00000197882, LOC105372295, FRMPD2, TGFB1, POU2F1, CCDC175, IGFBP7, ENSG00000278773,
DNAAF10, ZP3, ENSG00000263307, CCL15, CKLF, DHCR7-DT, PARN, PJVK, HAPSTR1, SAAL1, FXR1, RSPRY1, EAPP, HS3ST5, FNTA, RSU1, UBE2L6, MCM9, NTN3, AC026583.1, HACE1, UROS, TMEM259, R3HCC1L, ZNF430,
RB1CC1, AC027277.2, CKAP4, PTGR3, ENSG00000223478, SAT1-DT, FHOD3, ADAM7-AS2, AC092944.1, HILPDA, ZNF222, ATP6V0D1-DT, STEAP2, NUDT16, COQ4, FAM193A, HTR7P1, TERF2, ENSG00000229276, PMS2CL, ZSCAN29, STK3, ADSL, LOC107984918, ZNF423,
AC008652.1, MED15, SFXN1, ALDH2, ENSG00000259481, SGCE, MIR193B, TRAM2, CCSER2, ENSG00000260081, AC092620.2, ATP1B3, RNU4-77P, ENSG00000253603, CEP170P1, MAFA, CHMP6, ENSG00000151327, ENSG00000279536, C22orf15, TUSC1, SNORA44, PRICKLE2, ENSG00000283219, MRO,
DRC8, TRAPPC2, WT1, MTMR3, FGFBP3, ENSG00000204529, BCYRN1, STAT3, HERC6, RNU6-1113P, RN7SL51P, ENSG00000276116, CFAP54, EFNA4-EFNA3, RNU6-1276P, AC096736.1, AC051619.8, DPPA4, CDKL5, TTLL12, ENSG00000242314, SNORA38, ENSG00000277465, DMAC2, AL451007.2,
SPATA24, AVL9, AURKB, PDPR, RNU6-1104P, PAQR9-AS1, RHPN1-AS1, SGF29, ENSG00000184220, LOC124903567, CDR2L, PPP5C, KIF6, CAP2, RAB1B, AC090206.1, NR1D1, ENSG00000279599, SMCO4, MTX2, WDR13, BBIP1, ENSG00000258957, AC080078.1, HSDL2,
CCDC184, METTL18, AKIRIN2, LINC02751, RN7SL269P, PIM3, GAPDHP16, CDK5R1, SYNRG, SLC38A7, SNX15, ARHGAP42-AS1, NUDT5, F11R, COXFA4, YWHAH, AC107072.1, PSMA5, SLC7A8, LINC01363, ACP3, COPS5, ENSG00000271099, ENSG00000234457, ENSG00000253623,
DNHD1, ROPN1L, MTCO1P45, CACNA2D1, GNAS, AL592301.1, KIF26B-AS1, CCNH, PITPNM1, NEDD4L, ARF5, ZNF518B, MRPL35, OMA1, USP32, SLC39A11, ZNF833P, ENSG00000241098, PPP1R42, MTMR9LP, NACAD, ENSG00000280157, CLASRP, RPP40, ENSG00000262481,
ENSG00000169093, RNA5SP259, SLC5A4-AS1, ATP5MGP3, RNU6-291P, AC099343.2, THOC3, PGAM1P1, TRIP12, SLC26A11, CSNK2A2, ENSG00000268870, ZNF702P, LRIG1, LOC107985532, CT66, KATNAL1, TLL2, RBM33-DT, AC127002.2, MIR4423, RPL17P30, C16orf95-DT, IRF2BP2, ENSG00000198106,
LRP2BP, AL354861.3, FUNDC1, ENSG00000250244, SMIM10L2A, RPS6KB2, RDH11, FKBP3, AC120498.9, RASSF2, ZNF749, AP001432.1, ENSG00000252787, NME8, MIR93, CDH20, YIPF3, KRABD2, BOLA3P4, SRPRA, ENSG00000182912, KCNQ5-IT1, SUSD1, AL133396.2, ENSG00000273998,
TRAJ42, GPR55, SRP68, ENSG00000236960, ENSG00000179082, PSMD1, AC100835.1, RAB11FIP3, KHDC1L, H3P34, PLEKHG7, ARRDC2, JUN, R3HDM2, BUD31, NEBL, LINC02723, ENSG00000260285, AL121672.1, TOP1MT, ENSG00000234233, AHSA1, SYTL4, AC100781.1, IFNAR1,
LINC01569, IFNG-AS1, PRKAR1B, AC005736.2, RNASEL, LRRC63, ENSG00000175841, USB1, KLHL7, ENSG00000280020, SMARCC1, SSU72-AS1, EXOC3, OCEL1, ARIH1, LAYN, LIFR, ACSS3, MAN1B1-DT, RN7SKP14, MED13, NOL7, AMN1, PTH2R, ENSG00000248547,
MMP2, LINC01391, ATF2, ENSG00000240265, UMAD1, CARD10, ALKBH3, LOXL1-AS1, HSP90AB1, ENSG00000148362, ENSG00000276673, ENSG00000276528, RASL11B, TACR3, BCKDHA, ENSG00000248493, ENSG00000231700, UCHL1-DT, LINC00687, POMP, KBTBD2, AP3B2, SGCZ, RBM18, ZNF865,
WWOX, MIR607, RAB11B, CASC17, CREBRF, RNF11, IST1, OXTR, TSPAN6, FAS, TOMM70, SH3GLB1, FGD5-AS1, GPHRA, TTC41P, AL049812.2, FAM53B, SNORD54, AVPR1B-DT, EMC10, CEP164, ENSG00000233098, ENSG00000254893, PARAIL, ZNF512,
ENSG00000276923, RNASEH2C, ENSG00000255396, PRLHR, REL-DT, ZNF143-AS1, TRIM37, ENSG00000249930, HSD17B11, COLQ, DCPH1, NFE2L3, RNFT1-DT, BMS1P4-AGAP5, LINC00589, LINC00632, LRP1, ZNF714, ENSG00000250349, ANKRD28, TTC36-AS1, CDR2-DT, STIM2, ADAMTS4, AC018445.1,
ZNF623, TATDN1, ZNF44, ZNFX1, NEMP2-DT, ENSG00000230184, AC009271.1, AC100778.1, LRP4, MAP4K1, CPNE8, SLC8A1, TLR5, ZDHHC5, GLCE, ENSG00000228943, ENPP2, ENSG00000178882, ALCAM, MIF4GD-DT, GET4, ENSG00000260159, ZNF826P, ATP5PD, ZNF692-DT,
LRRC4B, SENP7, AC004854.2, TRAK2, ZDHHC8, PDZK1, AC069213.1, HVCN1, SH3BGRL, AC022201.2, PALS1, H2AZ1, LAMC1, BICC1, SPIN1, C9orf85, TRBV6-8, AC011479.3, ENSG00000283440, ENSG00000253680, LOC100421347, AC136624.1, LINC01776, PFKFB2, SETD2,
DPYSL5, THSD4-AS1, KARS1P1, LGI4, GBA1, TIPARP, WDR43, PKNOX2, TSPOAP1-AS1, ENSG00000267265, BFAR, IGF2BP3, AC006449.2, LOC100288637, ENSG00000259301, LIMK2, KAT8, MRPS5, NFAT5, RDH12, MINCR, SFMBT1, NBR1, AL355297.2, HDDC2,
NECAB2, RMI2, SMUG1, PRTN3, LINC01871, PPP2R2D, CFAP70, GPNMB, SUFU, ENSG00000254328, FAM199X, ENSG00000273812, SCAND1, ENSG00000233877, LOC124900440, AL357078.2, HDIP1, SIN3A, TAX1BP1-AS1, SMPD4BP, TBC1D32, FAAP20, TMX4, DUS3L, BACH2,
MPV17, AKAP13, SIPA1L1, TRNP1, TKT, C1orf174, TARBP2, EIF2S1, NUP62, WBP2, RTL9, SCAMP2, ENSG00000259221, MPDU1, ENSG00000272969, MGAT4B, ARV1, HNRNPKP3, AL137856.1, RPL8, ESAM, SMTN, AL121672.3, AL645924.1, PHLDA1-AS1,
LIPT1, MIR5695, DNPEP, NANOG, LOC105376292, MT-TG, ENSG00000258568, SS18L1, CENPW, CDH10, UNC13B, ENSG00000282840, ZDHHC20, TTC14-DT, AGO2, TBC1D23, MAD2L1BP, ENSG00000269388, ENSG00000257327, CARNMT1, RN7SL700P, ENSG00000253560, KCNK10, SLC17A8, TSKU,
SEMA4F, RIMKLB, KCNQ5, COG4, PPIAP76, AC046143.2, CKAP2-DT, SERPINA1, NAGPA, RILPL2, SPAG17, LURAP1L, LOC101928894, REEP4, EZR-AS1, EMC7, RORA-AS1, STXBP5L, EXOSC10, STXBP4, MED10, CRADD, RAB23, AC080013.5, FAM177B
